# Pulmonary arterial hypertension with positive acute response to NO challenge

Organism: Homo sapiens
Source: Human Phenotype Ontology gene annotations

A form of pulmonary arterial hypertension in which there is a reduction of mean pulmonary artery pressure (mPAP) at least 10 mmHg to reach an absolute value of mPAP not more than 40 mmHg with an increased or unchanged cardiac output (CO) in response to inhaled nitric oxide at 10-20 ppm.

Genes with this phenotype in their diseases (1):
- SOX17 (SRY-box transcription factor 17): primary pulmonary hypertension 7 (OMIM:621248, 2/14)

Identifier: HP:0033423
Parent terms: is a Pulmonary arterial hypertension
